GO term: lateral motor column neuron migration
Species: Rattus norvegicus
Database: Gene Ontology annotations
Description: The orderly movement of a lateral motor column neuron from one site to another. A lateral motor column neuron is a motor neuron that is generated only on limb levels and send axons into the limb mesenchyme.
Identifier: GO:0097477
Parent terms: is a spinal cord motor neuron migration
Aspect: biological process
Evidence codes: IEA electronic annotation; ISO sequence orthology; ISS sequence or structural similarity

Genes annotated directly (3):
- Reln (reelin): involved in, ISO
- Lhx1 (LIM homeobox 1): involved in, ISS; IEA; ISO
- Dab1 (DAB adaptor protein 1): involved in, ISO
